Organism: Homo sapiens
Source: HGNC gene groups

Members (2):
- GMFB
- GMFG

Gene group: Glia maturation factor family (GMF)
Glia Maturation Factor (GMF) was first identified as a factor in brain extracts that could induce the differentiation of cultured glioblasts, gliomas, and neuroblastoma cells. Thus, GMF was studied for decades as a signaling factor controlling brain cell differentiation and function. GMF is now established as a regulator of the actin cytoskeleton with a unique role in remodeling actin network architecture. Conserved from yeast to mammals, GMF (encoded in human by the paralogs GMFB and GMFG) is a member of the ADF-H family of actin regulatory proteins. GMF does not bind actin, but does bind the Arp2/3 complex with high affinity. Through this association, GMF catalyzes the debranching of actin filament networks and inhibits actin nucleation by Arp2/3 complex. References: PMID:29779865.
Identifier: HGNC group 3714
Parent terms: subgroup of Actin-depolymerising factor homology domain containing
